cerebellar ataxia, impaired intellectual development, and dysequilibrium syndrome 1
Xenopus laevis, Alliance of Genome Resources disease annotations

A cerebellar ataxia, impaired intellectual development, and dysequilibrium syndrome that has material basis in homozygous or compound heterozygous mutation in the VLDLR gene, which encodes the very low density lipoprotein receptor, on chromosome 9p24.2.

Identifier: DOID:0070556
Synonyms: CAMRQ1; CAMRQ syndrome 1; cerebellar ataxia and mental retardation with or without quadrupedal locomotion 1; CEREBELLAR ATAXIA, INTELLECTUAL DISABILITY, AND DYSEQUILIBRIUM SYNDROME 1; cerebellar ataxia, mental retardation, and disequilibrium syndrome 1; cerebellar ataxia, mental retardation, and dysequilibrium syndrome 1
Parent terms: is a cerebellar ataxia, impaired intellectual development, and dysequilibrium syndrome
Evidence codes: IEA electronic annotation

Associated genes (2):
- vldlr.L (very low density lipoprotein receptor L homeolog): implicated via orthology, IEA based on VLDLR (Hsa)
- vldlr.S (very low density lipoprotein receptor S homeolog): implicated via orthology, IEA based on VLDLR (Hsa)
